Organism: Macaca mulatta
Source: Gene Ontology annotations
Aspect: biological process
Evidence codes: IEA electronic annotation

Genes annotated directly: involved in, IEA (10):
- DBR1 (debranching RNA lariats 1)
- RBM17 (RNA binding motif protein 17)
- SCAF11 (SR-related CTD associated factor 11)
- SLU7 (SLU7 homolog, splicing factor)
- SNRNP40 (small nuclear ribonucleoprotein U5 subunit 40)
- SRSF10 (serine and arginine rich splicing factor 10)
- SRSF4 (serine and arginine rich splicing factor 4)
- SRSF5 (serine and arginine rich splicing factor 5)
- SRSF6 (serine and arginine rich splicing factor 6)
- WDR83 (WD repeat domain 83)

Further genes annotated to more specific terms (232):
A0A1D5Q1A7, A0A1D5QBC4, A0A1D5QUX7, A0A1D5R225, A0A5F7ZF74, A0A5F7ZQY8, A0A5F7ZYR7, A0A5F8ABQ2, A0A5F8ACL2, A0A5F8ALZ7, A0A5F8ASU6, AAR2, AMDHD1, AQR, BCAS2, BCLAF3, BUD13, BUD31, CACTIN, CASC3, CD2BP2, CDC40, CDC5L, CDK13, CELF1,
CELF2, CELF3, CELF4, CELF5, CELF6, CENATAC, CLASRP, CLNS1A, CRNKL1, CTNNBL1, CWC15, CWC22, CWC25, CWF19L1, CWF19L2, DCPS, DDX17, DDX20, DDX23, DDX39A, DDX39B, DDX41, DDX42, DDX46, DDX5,
DHX16, DHX38, DHX40, DHX8, DHX9, DNAJC17, EFTUD2, EIF4A3, ESS2, F6XM83, F7HC96, F7HQG4, F7HT04, FRA10AC1, GCFC2, GEMIN2, GEMIN4, GEMIN5, GEMIN6, GEMIN7, GEMIN8, GPKOW, HNRNPA1, HNRNPA1L2, HNRNPA2B1,
HNRNPA3, HNRNPM, HNRNPR, HNRNPU, HNRNPUL1, HNRNPUL2, HTATSF1, IK, ILF3, ISY1, KHDC4, LOC106995411, LOC106995413, LOC106995447, LOC708538, LOC708923, LOC711104, LOC713490, LOC719351, LSM2, LSM3, LSM4, LSM5, LSM6, LSM7,
LSM8, LUC7L, LUC7L2, LUC7L3, MAGOHB, METTL14, METTL16, METTL3, MFAP1, MRI1, NCBP1, NCBP2, NCBP2L, NHP2, NOL3, NOVA1, NOVA2, NUCLEOLIN, PAXBP1, PHF5A, PLRG1, PPIE, PPIL1, PQBP1, PRMT5,
PRMT7, PRP4K, PRPF19, PRPF3, PRPF31, PRPF38A, PRPF38B, PRPF39, PRPF4, PRPF40A, PRPF40B, PRPF6, PRPF8, PSIP1, PUF60, QKI, RBM10, RBM20, RBM22, RBM41, RBM44, RBM48, RBM5, RBM6, RBM8A,
RBMX, RBMX2, RBMXL1, RBMXL2, RNF113A, RNF113B, RNPC3, RNPS1, RSRC1, RSRP1, SART1, SART3, SCNM1, SDE2, SETX, SF1, SF3A1, SF3A2, SF3A3, SF3B1, SF3B2, SF3B3, SF3B4, SF3B5, SF3B6,
SFPQ, SFSWAP, SMN1, SMU1, SNIP1, SNRNP200, SNRNP25, SNRNP35, SNRNP70, SNRPA, SNRPA1, SNRPB, SNRPB2, SNRPC, SNRPD1, SNRPD2, SNRPD3, SNRPE, SNRPF, SNRPG, SNRPN, SNU13, SNW1, SRP19, SRPK1,
SRPK2, SRPK3, SRRM2, SRSF1, SRSF12, SRSF9, STRAP, SYF2, SYNCRIP, TFIP11, TRA2A, TRA2B, TSSC4, TXNL4A, TXNL4B, U2AF1, U2AF1L4, U2AF2, UBL5, USP39, USP4, USP49, WBP4, XAB2, YJU2,
YJU2B, YTHDC1, ZC3H14, ZCRB1, ZMAT2, ZNF830, ZRSR2

GO term: RNA splicing, via transesterification reactions
Splicing of RNA via a series of two transesterification reactions.
Identifier: GO:0000375
Parent terms: is a RNA splicing
Child terms with annotated genes: RNA splicing, via transesterification reactions with bulged adenosine as nucleophile (239)
